Organism: Homo sapiens
Source: Harmonizome dataset CCLE Cell Line Gene Mutation Profiles
Set type: cell line
Association: gene-cell line associations by mutation of gene in cell line
Measurement: gene mutation by hybrid capture sequencing

Genes (74):
- AAK1 (AP2 associated kinase 1)
- ADAM28 (ADAM metallopeptidase domain 28)
- ADGRG4 (adhesion G protein-coupled receptor G4)
- AFF3 (ALF transcription elongation factor 3)
- AKAP12 (A-kinase anchoring protein 12)
- AKAP9 (A-kinase anchoring protein 9)
- ALPK1 (alpha kinase 1)
- ALPK2 (alpha kinase 2)
- BMP2K (BMP2 inducible kinase)
- BRD4 (bromodomain containing 4)
- CAMK2A (calcium/calmodulin dependent protein kinase II alpha)
- CCNB1IP1 (cyclin B1 interacting protein 1)
- CDK13 (cyclin dependent kinase 13)
- CILK1 (ciliogenesis associated kinase 1)
- CLTCL1 (clathrin heavy chain like 1)
- CTBP2 (C-terminal binding protein 2)
- CXCL12 (C-X-C motif chemokine ligand 12)
- DACH1 (dachshund family transcription factor 1)
- EIF4E (eukaryotic translation initiation factor 4E)
- EPHA5 (EPH receptor A5)
- EPHA6 (EPH receptor A6)
- EPS15 (epidermal growth factor receptor pathway substrate 15)
- ETV1 (ETS variant transcription factor 1)
- F8 (coagulation factor VIII)
- FANCC (FA complementation group C)
- FKBP1A (FKBP prolyl isomerase 1A)
- FLI1 (Fli-1 proto-oncogene, ETS transcription factor)
- FN1 (fibronectin 1)
- GLYAT (glycine-N-acyltransferase)
- GRIA3 (glutamate ionotropic receptor AMPA type subunit 3)
- GUCY2C (guanylate cyclase 2C)
- HNF1A (HNF1 homeobox A)
- IFNB1 (interferon beta 1)
- ILK (integrin linked kinase)
- JAK1 (Janus kinase 1)
- MAF (MAF bZIP transcription factor)
- MAML3 (mastermind like transcriptional coactivator 3)
- MAP3K1 (mitogen-activated protein kinase kinase kinase 1)
- MAP3K14 (mitogen-activated protein kinase kinase kinase 14)
- MAP3K5 (mitogen-activated protein kinase kinase kinase 5)
- MASTL (microtubule associated serine/threonine kinase like)
- MECOM (MDS1 and EVI1 complex locus)
- MED13L (mediator complex subunit 13L)
- MTUS2 (microtubule associated scaffold protein 2)
- NCAM1 (neural cell adhesion molecule 1)
- NCOA4 (nuclear receptor coactivator 4)
- NEK3 (NIMA related kinase 3)
- NEK9 (NIMA related kinase 9)
- NFATC1 (nuclear factor of activated T cells 1)
- NFIA (nuclear factor I A)
- NIN (ninein)
- NLRP3 (NLR family pyrin domain containing 3)
- NPM1 (nucleophosmin 1)
- NPR1 (natriuretic peptide receptor 1)
- NR1H2 (nuclear receptor subfamily 1 group H member 2)
- NR2F1 (nuclear receptor subfamily 2 group F member 1)
- PAX3 (paired box 3)
- PIK3R1 (phosphoinositide-3-kinase regulatory subunit 1)
- PRKDC (protein kinase, DNA-activated, catalytic subunit)
- RAPGEF2 (Rap guanine nucleotide exchange factor 2)
- RECQL4 (RecQ like helicase 4)
- RHOH (ras homolog family member H)
- RIPK3 (receptor interacting serine/threonine kinase 3)
- RPS6KB1 (ribosomal protein S6 kinase B1)
- STK31 (serine/threonine kinase 31)
- TACC3 (transforming acidic coiled-coil containing protein 3)
- THBS3 (thrombospondin 3)
- TMEM200A (transmembrane protein 200A)
- TMPO (thymopoietin)
- TNRC6B (trinucleotide repeat containing adaptor 6B)
- TRPS1 (transcriptional repressor GATA binding 1)
- TSC1 (TSC complex subunit 1)
- TTBK1 (tau tubulin kinase 1)
- VEGFC (vascular endothelial growth factor C)

Gene list: RS5
cell line derived from pleura (Cancer Cell Line Encyclopedia)
